# Fer1 (48 related 1)

Organism: Drosophila melanogaster
Source: GTRD 18.06
Method: at least one ChIP-seq meta-cluster of the factor in the promoter, -1000 to +100 bp from the transcription start site

Bound genes (1664):
Tmem18, SCCRO3, Acsf2, Polr2H, CG31676, CG12935, AnxB10, dnc, CG43850, TppII, lin-52, ntc, CG2915, FBgn0035416, ITP, aph-1, sky, CG3358, CG44325, Hsp68, Z600, Charon, ed, CG7747, CG14440,
PAN3, CG2258, RnrS, mei-41, CG7099, GatA, CG4968, CG10984, CRAT, l(1)G0320, CAP, Ube3a, CG16956, CG4733, EMC4, Kmn2, CG13126, CG12118, Polr2J, BI-1, lncRNA:CR44900, Tcs5, bowl, lncRNA:CR46021, Gr32a,
Usp12-46, CG17221, eIF4EHP, CG17726, RpS15, CG12075, Sarm, Reph, lilli, PolD2, Rif1, CG10214, CG13390, CG11975, Mpcp2, CG42815, C1GalTA, Sur-8, snoRNA:Me18S-A1576, CG33332, p24-1, lncRNA:CR45422, CG6770, CG3740, CG3376,
Sfxn1-3, Mgat2, DnaJ-H, Kcmf1, Prip, gw, mir-966, Tsf2, PPO3, CG9992, RpL3, cnc, CG5281, Pmm2, CG17121, Kah, CG3626, CG5001, CG10338, CG33639, CG11723, SMC1, CG8360, Top1, anox,
lncRNA:CR45721, papi, cact, CG2004, CG32073, Ugalt, Galk, snoRNA:Me28S-A2113, CG9399, CG5131, chrb, Syx17, rut, Art3, cv-2, FBgn0261353, CG43982, Mon1, CG42699, Rubicon, fs(1)N, jp, Rgk2, CG15141, ZnT77C,
Cht7, Dh31-R, Hsp26, CG15208, CG2865, pre-mod(mdg4)-AE, mir-4981, lncRNA:flam, nord, Sgt, Glyp, CG43346, CG18622, tRNA:Phe-GAA-1-5, CG9890, SuUR, eIF1, snoRNA:Me28S-U3344a, corto, tapas, pds5, CG34417, FBgn0052226, CG13605, ASPP,
LRP1, lncRNA:CR43399, Hmt4-20, Shawn, Src64B, mRpS10, CG34195, CG14636, prage, dpa, jigr1, Cow, lncRNA:CR44763, RpS27, Liprin-beta, Ns2, Gmppa, Nmda1, Afg3l2, lncRNA:CR31044, CG13560, Bgb, CG34290, Or9a, EMC6,
htk, CG15784, CG5390, Mkk4, RpL35A, CG4914, Rnp4F, RpL36, T48, CG33170, CG31638, Cdc16, Ip6k, pyd, for, lncRNA:CR43704, lncRNA:CR43431, asRNA:CR44996, sta, CG4658, asRNA:CR45136, snoRNA:Or-CD11a, l(2)k10201, CG11857, kra,
subdued, Sidpn, sgg, betaggt-I, Sirt2, RpL13A, Ada3, spict, Fhos, lncRNA:Hsromega, chas, FBgn0265180, CG7379, Pal1, Rad60, Idh3b, dlg1, asRNA:CR43481, RpL32, SmD3, Cyp6u1, RpL18A, lawc, CG5846, CG12942,
AnxB11, CG10973, bru2, Or88a, lncRNA:CR44895, CG9356, l(2)34Fd, Oda, Max, Tsp3A, asRNA:CR43820, CG6495, cuff, CHMP2B, Atg6, CG3009, tank, CG1227, egl, bun, RpL9, beta-PheRS, Rcd2, lncRNA:CR44723, tRNA:Met-CAT-1-2,
tRNA:Leu-TAA-2-1, p53, chb, DNaseII, CG13933, FBgn0050456, CG13018, Alp7, CG15894, Cchl, CG12379, CG1309, Nepl20, CG43736, Bka, Fs, Seipin, CG34213, snoRNA:Me18S-C1831, CG8188, kkv, CG8079, sds22, CG7668, Vps52,
CG1172, twf, CG32647, bigmax, CG34231, CG2790, shn, sea, Mnat9, DAAM, CG42566, snoRNA:185, GstE10, ninaG, pre-mod(mdg4)-X, Neb-cGP, CG13690, scat, or, CG4286, CR45315, cert, magu, Patsas, Set2,
lobo, Nadk1a, Fsn, Non3, Shrm, Hs3st-A, Msp300, CG9849, Cnep1r2, MFS18, CG1236, nkd, CG17362, GstE1, lncRNA:CR33218, l(2)k09848, Herp, bib, CG2993, ACOX1, pre-mod(mdg4)-U, CG34140, Hs2st, Pld3, Pal2,
Eno, asRNA:CR44892, Tapdelta, ppk29, CG14762, HEATR2, apt, BORCS7, CG2811, CG1146, sff, RpS9, CG15747, CG5112, Ctf4, TTLL12, CG1628, CG2608, CG33169, CG3348, CG33080, lncRNA:CR31840, CG17294, Rlb1, Boot,
shep, Keap1, eIF2beta, cno, CG7768, Rpp20, nebu, promL, TBC1d7, CG10958, ro, CG18428, CG14882, CG9948, mRpL41, loj, CG18480, lncRNA:CR44619, Abi, CG42307, Gycbeta100B, CG5114, EloA, rdog, Rok,
CG2246, snoRNA:Me28S-U2134a, Adck5, CG11658, tRNA:Arg-CCT-1-3, CG43325, Cka, Nup205, MESR4, snoRNA:Me18S-C1096, CG11892, fkh, Pfas, Ccz1, CG15111, RpLP1, CG11788, garz, SLC5A11, RpL11, tst, CG8353, Eogt, CG7849, Sfp26Ad,
snoRNA:U49:66Da, CG3777, RhoGAP19D, rdx, ACC, CG33099, RpS6, RpS20, Gpdh1, snoRNA:U14:30Ea, prtp, Ing5, Piezo, CG4766, Regnase-1, CG43693, CG31808, Ac78C, TH1, CG2930, cold, CG14757, mAcon1, Rfx, Hmg-2,
CG1582, sub, CR33222, Sdc, tRNA:Thr-AGT-1-2, ReepA, neur, CG14207, Gbs-76A, Smg5, CG8320, RpS19a, Sptr, Hmu, SA1, pnt, Taf5, snoRNA:Psi18S-1275, SelR, CG6204, SkpA, CG16762, fws, Eip75B, Ldh,
moon, didum, eIF2Bbeta, hoe1, Inx2, snRNP-U1-C, CG16787, P5cr, CG14711, capu, CG31793, Rlip, CG14606, PAPLA1, RpL22, Syx4, CG10383, CG43066, dbr, CG14352, lili, mir-9378, RpL10Ab, CG4467, Tsp42El,
ball, RpS29, CG15172, Rtca, mew, Root, CG8132, mRpL16, Vps33B, asRNA:CR43964, Rchy1, Fas2, COX6B, CBP, Traf6, CG3603, Pax, RpL27A, CG7536, Sesn, CG6693, alpha-Catr, CG9288, His2Av, CG1635,
CG2747, Drep4, Cln7, ec, asRNA:CR45142, CG31431, Tbh, Fam92, Oatp30B, futsch, RapGAP1, Fim, Hsp83, CG12851, lncRNA:CR45650, CycT, Hsp22, sick, Oseg6, CG5910, Muc68D, CG42382, Kdsr, CG7639, CIAPIN1,
Trp1, Pgant9, pigs, ttv, IFT46, CG16727, RpS14b, FucTB, RpL19, lncRNA:CR45668, Tom7, vig, scny, CG9471, CG46311, lncRNA:CR44828, tty, Ercc1, CG8043, stnA, Karybeta3, ThrRS, kraken, CG5439, CG46339,
Mkp3, Vinc, dod, Ucp4A, Trmt6, tRNA:Leu-CAA-2-3, chif, CG3437, mam, CG5757, Oatp74D, bsk, CG30373, kel, CG14984, RhoGAP16F, msk, mts, CG9147, meigo, Rrp6, CG33331, mei-S332, ZnT63C, CG5096,
Spn, CG8372, CG9641, alphaTub84B, REPTOR, Etfb, CG17982, Rab18, CG7810, CG4022, CG33116, sau, out, CG10602, Pdrg1, CG7183, eEF5, CG9920, Mettl2, RpL34b, ND-ASHI, CG10413, l(2)gd1, lncRNA:CR44092, Trmt61,
Rev1, Hr78, CG1907, Tsp42Eq, Mkp, Dyro, CG14965, spidey, Hmgs, CG42327, Ssl1, CR42875, wrd, Pex6, Gprk2, lncRNA:CR44762, B52, CG6511, SMC2, eIF3a, Tsp66E, CG13994, ATPsynbeta, CG13058, Nopp140,
CG3588, asRNA:CR44429, RpS28b, Tsp42Er, CG43390, Aos1, CG13919, tnc, CG32191, CG15390, wdb, Hpf1, CG4199, slv, CG31689, Fbxl4, CG13921, Rtnl1, RpS3A, lncRNA:CR46229, CG31098, FBgn0053199, strat, RpL14, MetRS,
tmod, rumi, p38a, Meltrin, aos, Tsp29Fb, CG33932, lncRNA:CR42657, P5CDh1, PIG-F, CG13876, Srp72, CG1943, AANATL7, CG13631, Adck1, gb, CG11267, CG13384, GILT2, RpL8, stc, Cog3, Bulli, RpL27,
Chd64, CheA56a, RpS3, drl, CG10931, RpLP2, CG10600, CG18549, Pu, Msr-110, SerRS, CG45065, CG17778, Sou, snoRNA:Me28S-G980, mir-303, CG32115, CG42565, Muted, FBgn0033356, CG4743, SamDC, Fbw5, CG8419, CG3815,
CG34056, twz, nod, nemy, tin, Ciao1, snoRNA:Me28S-A982a, CG8665, deltaCOP, CG11597, lncRNA:CR32660, Bdp1, CG43295, Sodh2, ND-13B, Gyc89Db, CG11964, CG5953, Ca-alpha1T, RasGAP1, snoRNA:Psi28S-1232, Nplp1, asRNA:CR43469, spi, Abcd3,
Zn72D, lncRNA:CR43837, snoRNA:Psi28S-2562, CG11444, Exn, CG4927, bys, CG33155, cpo, pre-mod(mdg4)-AB, Pyroxd1, hang, cu, gukh, ome, TrxT, CG44838, NHP2, Mrp4, FASN1, Nup154, CG32022, E23, lncRNA:CR44651, Tsp42Ea,
Cdc7, milt, CG42637, dia, RpL34a, l(2)k01209, RpL7, CG3638, FBgn0259700, Hex-A, Spase22-23, CG10747, CG9921, Dysb, par-6, CG15431, CG1602, CG5815, Non1, ND-MWFE, HmgD, MYPT-75D, shot, hoe2, CG10467,
CG14817, row, Sec6, CG31789, CG11076, CG10376, CG1090, CG9498, Coq7, CG13085, IntS11, CG12194, Nup160, vri, alc, CtsL1, CG30122, Gip, hdm, Ogg1, rdgC, MICAL-like, Tailor, APP-BP1, Atg7,
CG5928, Dpp10, ben, mfr, pre-mod(mdg4)-Y, mRpL24, sls, CG3552, zf30C, Brf, HP1b, swa, CG7130, CG34150, snoRNA:Or-CD11c, CG6345, CG13566, Sk2, CG34347, CG1812, CG13097, SCCRO4, CG12299, snoRNA:Me28S-G3253, FBgn0259704,
tRNA:Thr-AGT-2-1, CG4709, ATP7, CG5098, CG30159, Irp-1A, Vha100-2, nvy, MED15, CG1785, CG11191, CG8142, TfIIA-S, IntS9, Ets96B, CG4101, wfs1, Vrp1, Ubr3, CG42353, Uhg4, elav, CG10347, Aplip1, Best1,
pre-mod(mdg4)-C, cm, Kal1, CG8420, snoRNA:Me18S-A425, CG10444, CG10479, Argk1, Nelf-E, Fur1, CG32196, lolal, FoxK, Sqor, CG9547, wtrw, CG42381, CG13901, 5-HT2B, pck, Hsc70-3, CG8036, CG32267, aus, Dll,
Try29F, CG33695, Csl4, CG45064, HtrA2, bves, CG4497, CG33792, mRpL21, CG3448, CG10375, CG5068, snoRNA:Psi18S-176, FBgn0259705, raw, mrva, CG32100, CG12929, CG12106, brat, Fmo-1, Prx6a, CG15118, mal, CG4291,
CG15093, unc-5, CG12316, CG12024, asRNA:CR45467, CG43326, SP1173, CG3776, Ptpmeg2, CR15345, smash, Tsp5D, Dgp-1, mars, pre-mod(mdg4)-AD, CG8490, FBgn0265191, CG10660, RabGGTb, CG45089, bbx, PHDP, Rtel1, Dtwd2, CG5611,
CG6415, Cp190, CG10165, asRNA:CR46044, mRpL23, CG32075, Got2, Zir, CG10077, MRP, AdamTS-B, lncRNA:CR43716, Alp12, Rs1, CG34126, bgcn, mtSSB, Doa, CG6225, CG42374, Sar1, Ufd4, rgn, DEF8, amon,
CG11695, fs(2)ltoPP43, CG31407, Lac, pre-mod(mdg4)-E, Cds, TRAM, net, Chro, Vkor, Ipk2, Fie, Dp, pip, CG4338, mgr, CG14805, Klc, CG9886, RpL4, CG5946, OtopLa, dhd, CG7789, Ttc1,
CG13016, CG13893, CG1792, CG14995, FBgn0261381, NC2alpha, CG7179, snoRNA:Me28S-U2134b, l(3)L1231, RpL17, hid, yps, CG32687, mir-4978, JMJD6, Myo95E, Vps13D, mRpL53, pico, corolla, CG14100, FBgn0028336, CG42394, CG7943, Axn,
Nup37, tRNA:His-GTG-1-3, CG5160, Cipc, lncRNA:CR44805, Mtl, Pomp, Ak2, Rsbp15, CG10555, rept, CG44774, yip2, pod1, eIF2A, CG2961, CG34355, CG4297, CG12480, Gnpat, CG15011, CG42260, lncRNA:CR45678, ND-24, snoRNA:U49:66Db,
wls, Exd2, CG45101, CG7841, ND-42, CG15023, CG34398, pes, Coq3, CG7737, Idua, RpL35, CG13038, moody, RpL23A, GlcAT-P, spri, Taf4, snoRNA:Psi28S-2949, Mad, CG4496, Pk34A, sgll, CG3630, Pde6,
Rrp1, BCAS2, Nrt, CG43347, CG34117, tzn, Abl, fray, mthl5, snoRNA:Psi18S-1295, MagR, puml, ghi, inc, Fkbp14, CG12402, DCP2, Atg8a, mrj, CG7694, AGBE, CG11257, Tbcd, Sans, CG8135,
snoRNA:Psi18S-920, CG18128, CG34316, Tob, RpS10b, Toll-7, CG3165, trr, cindr, MFS10, CG5727, CG3226, CG9586, sloth2, CG11089, CG14441, CG7600, elm, MED27, CG7330, pre-mod(mdg4)-W, pre-mod(mdg4)-V, cag, RpL28, Sptz,
CG32982, Fit1, RpL37A, Calr, asRNA:CR45999, Sfmbt, CngA, Cyp4d20, Ino80, CG5810, Pkc53E, Mybbp1A, CG7246, CG3609, asRNA:CR43933, CG16903, AsnS, Lk6, CG10274, GstE13, Stt3A, qtc, RAF2, mir-314, tRNA:Tyr-GTA-1-8,
Snx21, CG34447, Hr38, chn, bin3, CG44286, CG13516, Elp5, CG8067, Hexo2, Rab5, RhoGAP93B, CG17839, LanB1, CG7328, CG1275, CG11309, CG13101, CG42564, Ran, Tina-1, FBgn0263131, msi, CG7071, CG12522,
Su(P), CG9981, Gdap2, CG1998, CG4887, CG13743, Hsp27, Rrp40, CG4860, oxt, CG17834, HPS1, loco, CG2100, Reps, Pgm1, CG15742, CG42784, IP3K1, Srlp, Ac13E, emc, Treh, Ids, CG12643,
Reck, klar, Eip63E, snoRNA:Psi28S-2444, Cyp305a1, eEF1gamma, Bhmt, gce, Dad1, POSH, CG31174, snoRNA:abba-a, CG16972, Mvd, Mgstl, l(2)37Cb, Tsp86D, RpL41, Mal-A5, CG10343, CenG1A, CG3847, t-cup, CG2698, CG11151,
Kank, CG7632, Pisd, lncRNA:CR43126, CG15892, Best2, RpLP0, CG1074, tRNA:Tyr-GTA-1-7, Rep, CG13510, RpL31, Dus2, CG8034, CG13511, asRNA:CR44512, fliI, Sugb, app, spin, IleRS, CG12343, PIG-Q, FBgn0036999, IntS6,
RpL26, CG9004, Nepl19, stan, Hrb87F, sdk, CG5973, Dpit47, His3.3B, Fntb, Lip4, CG11162, mRpL11, Lectin-galC1, CG17260, MESR3, lncRNA:CR45585, Ptpmeg, Ufsp1, CG3902, CG17075, Gmppb, Cmpk, lama, snoRNA:M,
Setd3, lncRNA:CR45168, sloth1, HmgZ, CG10068, mir-982, lncRNA:CR44051, CG5776, CG15387, CG7806, Ent2, CG6565, FBgn0035987, olf186-M, E(z), Gyc76C, DUBAI, PIG-M, Dys, Pex11ab, mtsh, Obp99b, lncRNA:CR45588, InR, mrt,
mTerf5, snoRNA:Or-aca3, CG42671, Hasp, GCS2beta, Mppe, CG15120, POLDIP2, FBgn0086080, spir, CG8435, CG32767, nej, org-1, RpS4, ND-51, tRNA:Val-TAC-1-1, CG7988, Atg9, eIF2D, sbb, CG32276, Lpin, CG7110, blw,
Lon, Sox14, tRNA:Ile-AAT-1-9, Ripalpha, CG11858, Orai, pbl, CG12081, CG5254, CG11710, asRNA:CR11538, ND-MNLL, snoRNA:Or-aca2, CG9932, snoRNA:Me28S-G3255a, FBgn0001974, scaRNA:MeU5-C46, CG34384, Ten-a, CG33493, MAPk-Ak2, lncRNA:CR44498, Rme-8, PKD, Drip,
Arp3, Reg-5, CG12325, OtopLb, MED19, GIIIspla2, CG4593, sle, RabGGTa, sotv, GstE12, su(r), aru, Svil, Ank2, tRNA:Phe-GAA-1-4, CG2211, hfw, asRNA:CR45928, SLIRP1, rho-7, CG12868, CG8306, CG1142, Ras85D,
Vha16-5, Nrx-1, asRNA:CR43257, sp3, CG10898, Cyp4d1, CG15628, Irbp, Lmpt, SecS, Tasp1, Snap29, CG11357, RluA-1, CG31145, alphaCOP, Sgs1, SLIRP2, CG34038, mRpS23, PIG-G, CG14968, Vps15, CG12236, Vps36,
bbg, CG18809, lncRNA:CR44339, CG4360, dre4, SMC6, Gk1, Su(H), CG4592, CG7627, CG9338, CG13807, snoRNA:Or-aca5, CG9922, snoRNA:Psi28S-3327a, CG43345, CG3032, CG1354, CG6178, snoRNA:Irbp-a, CG32264, Wdr24, snoRNA:Or-CD11b, Nup133, eg,
CG42375, Amun, r2d2, Asator, Rdh1, tRNA:Val-CAC-1-1, sut1, orb, Apoltp, Smyd3, lncRNA:CR43287, Dsp1, CG13430, CG34242, imd, Irbp18, Phf5a, CIA30, sti, CG8298, FBgn0264816, jar, IntS10, lncRNA:CR45119, CG8892,
U2af50, Arl1, CG3698, SsRbeta, Atox1, gammaTub23C, Kdm5, FBgn0259822, MED30, CG5554, hec, pont, l(2)37Cd, lncRNA:CR44966, mask, phr6-4, CG17896, CG42365, CG31550, aralar1, Alg3, CG1640, Polr2F, pk, CG8841,
mRpS2, Sirt1, Hr96, Nuak, Uhg2, CG13868, CG42379, Spec2, snRNA:U1:95Ca, CNBP, Vha55, alien, Uck, Lamtor3, CG3792, svr, RanGAP, Naus, Elp4, RpL24, Mtch, tral, Tpst, fru, Wdr37,
Tsp42Eg, Fem-1, Gas41, lncRNA:CR44082, mib1, e(y)2, NTPase, Mst36Fa, SpdS, CG3744, stnB, CG18476, CG10147, Hem, CG13887, CG7430, dve, mus312, Hr51, BBIP1, CG10628, Rbsn-5, PIG-U, FBgn0086031, trio,
SNF4Agamma, Acn, CG15771, CG18661, GstZ2, CG42268, Orct, Mcad, lncRNA:CR45010, cnir, Dif, CG7029, CG43658, Dph4, rau, Sumo, ex, ph-p, CG31717, msn, Btk, brm, asRNA:CR45908, lncRNA:CR34335, Sbat,
Mettl5, Tango10, Trpm, tai, Hmbs, Phyhd1, CG7148, Uvrag, lncRNA:CR45888, Unc50, gro, osp, Atg2, jvl, Sec5, eEF2, CG15891, lncRNA:CR43963, CG31381, comt, CG4829, lncRNA:CR44589, Rhp, NaCP60E, trh,
CG5043, pdgy, CG13185, yin, CG10859, Gmd, lncRNA:CR45809, Gs2, CG17271, CG6602, tRNA:His-GTG-1-2, CG7601, Pih1D1, Papss, CG15237, asRNA:CR46005, ush, Myd88, hebe, Sik3, CG11755, SP2353, CG12093, CG1246, RpL30,
PNPase, Acbp1, Snx3, AGO1, CG13501, sNPF, CAH3, CG6763, C3G, toc, tRNA:Trp-CCA-2-2, Ykt6, LysX, CG42806, CG32243, mbl, CG1271, Act5C, THG, Dp1, CG9522, Rab26, MEP-1, dpr14, CG4586,
CG32808, Uba2, ETHR, CG15084, CG42380, CG8788, Rab3GAP1, CG17124, CG10527, lncRNA:CR42794, arr, Dus3, Karl, FBgn0262511, snoRNA:Me18S-G1620, CG1774, E(var)3-9, px, eIF6, CG8301, Zaf1, Aptx, Moe, smp-30, CG17028,
Gapdh2, CG9164, ph-d, Pits, lncRNA:CR46036, Sirt6, Mer, fne, CG1888, asRNA:CR45682, CG5335, CG30411, Rack1, CG42673, CG31140, Mur2B, CG5541, Jheh1, Hsp67Bc, Ggt-1, CG5455, hpo, Unc-76, CG30015, RIC-3,
Duox, Dph1, Ets21C, Ppt1, CG11247, RpS15Aa, p115, CG1607, Ttc19, CG5805, Idh3g, tRNA:Arg-CCT-1-2, l(3)psg2, muskelin
